GO term: base-excision repair, AP site formation
Species: Canis lupus familiaris
Database: Gene Ontology annotations
Description: The formation of an AP site, a deoxyribose sugar with a missing base, by DNA glycosylase which recognizes an altered base in DNA and catalyzes its hydrolytic removal. This sugar phosphate is the substrate recognized by the AP endonuclease, which cuts the DNA phosphodiester backbone at the 5' side of the altered site to leave a gap which is subsequently repaired.
Identifier: GO:0006285
Parent terms: is a DNA metabolic process; part of base-excision repair
Child terms with annotated genes: base-excision repair, AP site formation via deaminated base removal (2)
Aspect: biological process
Evidence codes: IBA biological aspect of ancestor; IEA electronic annotation

Genes annotated directly (3):
- OGG1 (8-oxoguanine DNA glycosylase): involved in, IBA; IEA
- NTHL1 (nth like DNA glycosylase 1): involved in, IEA; IBA
- TDG (thymine DNA glycosylase): involved in, IEA; IBA

Further genes annotated to more specific terms (2):
- A0A8I3PR69
- UNG (uracil DNA glycosylase)
